Organism: Homo sapiens
Source: Enrichr library Jensen COMPARTMENTS
Set type: proteins located in a subcellular compartment
Resource: http://compartments.jensenlab.org/

Genes (1287):
A8K854 AAK1 ABAT ABCA4 ABCC8 ABI1 ABITRAM ACAD9 ACADM ACSL4 ACTL6B ACTN2 ACTN4 ACVRL1 ADA ADAM10 ADAM21 ADAM22 ADCY10 ADCY2 ADCY4 ADCY9 ADCYAP1 ADCYAP1R1 ADD2
ADD3 ADGRB1 ADGRL1 ADGRL3 ADGRV1 ADNP ADORA1 ADRA2C AGFG1 AGO2 AGRP AHCY AHCYL2 AIF1 AIPL1 AKAP9 ALCAM ALS2 AMFR AMIGO1 AMPH ANG ANK1 ANK2 ANK3
ANKRD27 ANKS1A ANKS1B ANXA3 AP1S1 AP2M1 AP3B1 AP3B2 AP3D1 AP3M1 AP3M2 AP3S1 AP3S2 APBA1 APBA2 APBB1 APBB2 APOB APOD APOE APP AQP11 ARC ARF1 ARF4
ARFGAP1 ARFGEF2 ARG1 ARHGAP32 ARHGAP4 ARHGAP44 ARHGEF15 ARHGEF2 ARHGEF7 ARID1A ARID1B ARIH1 ARMS2 ARPC2 ARPC3 ARPC5 ARR3 ARRB1 ARRB2 ASAP1 ASCL1 ASIC2 ASS1 ASTN1 ASTN2
ATAT1 ATCAY ATF4 ATL1 ATP13A2 ATP1A1 ATP1A2 ATP1A3 ATP2B1 ATP2B2 ATP2B4 ATP6V0D1 ATP7A ATP8A2 ATP8B1 ATXN10 ATXN1L AURKA AVIL AVP AXIN1 AXIN2 AZIN2 BACE1 BAG3
BAIAP2 BAIAP3 BASP1 BBS2 BBS4 BBS7 BCL11B BCL2L1 BCR BDKRB1 BECN1 BGLAP BIN1 BLOC1S1 BLOC1S2 BLOC1S3 BLOC1S4 BLOC1S5 BLOC1S6 BMPR1A BMPR1B BMPR2 BNIP3 BOC BPTF
BRAF BRD1 BRINP1 BRINP2 BRINP3 BRS3 BRSK1 BSN C1QL1 C4A C4B CA2 CABP1 CABP4 CACNA1A CACNA1B CACNA1C CACNA1F CACNG5 CACNG8 CACYBP CAD CADM1 CADM2 CADPS
CADPS2 CALB1 CALB2 CALCA CAMK1G CAMK2A CAMK2D CAMK2G CAMK2N1 CANX CAP2 CAPN2 CAPRIN1 CASK CASP5 CASP8 CBARP CBL CCDC120 CCK CCN3 CCR2 CCR4 CCSAP CD27
CDC42 CDH13 CDH23 CDH8 CDHR1 CDK16 CDK5 CDK5R1 CDKL5 CEACAM16 CHAT CHL1 CHRM1 CHRM2 CHRM3 CHRNA10 CHRNA3 CHRNA4 CHRNB3 CHRNB4 CIB1 CIB2 CIT CLASP2 CLCN3
CLIC5 CLN3 CLSTN1 CLSTN2 CLSTN3 CLU CMKLR2 CNGA1 CNGA3 CNGB1 CNGB3 CNIH2 CNIH3 CNKSR2 CNN3 CNR1 CNR2 CNTF CNTN2 CNTN4 CNTNAP1 CNTNAP2 CNTNAP4 COBL COMT
COPS4 COPS5 CORO1A CPE CPEB1 CPEB2 CPEB3 CPEB4 CPLX1 CPLX2 CPLX3 CPNE5 CPNE6 CPT1C CREB1 CREB3 CRH CRHBP CRIPT CROCC CRTAC1 CRTC1 CRYAB CSNK1D CSNK1E
CST3 CTNNA2 CTNND1 CTNND2 CTSV CTTN CTTNBP2 CX3CR1 CXADR CYBA CYBB CYFIP1 CYFIP2 CYGB CYP17A1 CYTH2 DAB1 DAB2IP DAG1 DAGLA DBN1 DBNL DCC DCDC2 DCLK1
DCTN2 DCX DDC DDN DENND1A DGKI DHODH DHRS3 DICER1 DISC1 DLG1 DLG2 DLG3 DLG4 DLGAP1 DLGAP2 DLGAP3 DMD DMTN DMXL2 DNAJC5 DNAJC6 DNER DNM1 DNM1L
DNM2 DNM3 DOC2A DOC2B DOCK4 DOCK7 DPF1 DPF3 DPYSL2 DPYSL3 DPYSL5 DRAM2 DRD2 DRP2 DSCAM DST DTNA DTNBP1 DVL1 EEA1 EEF1A2 EEF2K EFHC1 EFNA2 EIF4A3
ELFN1 ELK1 ELMOD3 ELOVL5 ENC1 ENDOG ENO2 EPB41L3 EPHA4 EPHA5 EPHA7 EPHA8 EPHB1 EPHB2 EPHB3 EPS8 ERC1 ERC2 ERMN ERO1A ESPN EXOC4 EXOC7 EXOC8 FABP7
FADD FAM107A FAM168B FARP1 FAS FBXO2 FBXO31 FBXO45 FBXO7 FEZ1 FEZ2 FGF13 FKBP15 FKBP1A FKBP4 FLNA FLRT1 FLRT2 FLRT3 FMR1 FOS FOSL1 FRMD7 FRMPD4 FSCN1
FSCN2 FSTL3 FUS FXR1 FYN FZD3 GABARAPL1 GABBR1 GABBR2 GABRA2 GABRA5 GABRB1 GABRG2 GAD1 GAD2 GAL GAP43 GARS1 GCHFR GDI1 GDPD5 GHRH GHRL GHSR GIP
GIPC1 GLRA1 GLRA3 GLRA4 GLRB GLRX2 GLRX3 GLRX5 GLUL GNA11 GNAI2 GNAO1 GNAQ GNAS GNAT1 GNAT2 GNAZ GNB1 GNB3 GNB5 GNG13 GNG3 GNGT1 GNRH1 GOPC
GOT1 GOT2 GPER1 GPHN GPI GPM6A GPR149 GPRIN1 GRIA1 GRIA4 GRID2 GRID2IP GRIK2 GRIK3 GRIK4 GRIK5 GRIN1 GRIN2A GRIN2B GRIN2C GRIN3A GRIN3B GRIP1 GRK1 GRK4
GRK7 GRM1 GRM2 GRM3 GRM4 GRM5 GRM6 GRM7 GRM8 GRXCR1 GRXCR2 GSK3B GTF2I GUCA1A GUCA1B GUCA1C GUCA2B GUCY2D GUCY2F HAP1 HCFC1 HCN1 HCN3 HCRT HDAC6
HEPACAM HERPUD1 HIF1A HIP1 HIP1R HMGB1 HNMT HNRNPR HOMER1 HOMER2 HOMER3 HPCA HPN HRH3 HSP90AA1 HSPA8 HTR1A HTR1B HTR1D HTR1E HTR1F HTR2A HTR2B HTR2C HTR3A
HTR5A HTR6 HTR7 HTT HYCC1 IAPP ICA1 IDO1 IFNG IFNGR1 IFT140 IFT20 IFT52 IFT57 IGF2BP1 IGHMBP2 IGSF9 IGSF9B IL1RAPL1 IL31RA IL6ST ILK INHA INPP5F INPP5J
INPP5K IQCB1 IQGAP1 IRX3 ITGA1 ITGA2 ITGA3 ITGA8 ITGB1 ITPKA ITPR1 ITPR3 ITSN1 JPH4 KALRN KATNB1 KCNA1 KCNA2 KCNA3 KCNA4 KCNA6 KCNAB1 KCNAB2 KCNB1 KCNB2
KCNC1 KCNC2 KCNC3 KCNC4 KCND1 KCND2 KCND3 KCNE3 KCNH1 KCNIP1 KCNIP3 KCNJ10 KCNJ11 KCNJ14 KCNJ2 KCNK1 KCNK2 KCNK9 KCNN2 KCNN3 KCNQ2 KCNQ3 KCTD12 KCTD16 KCTD8
KIAA0586 KIF13B KIF1A KIF1B KIF20B KIF21B KIF3B KIF4A KIF5A KIF5B KIF5C KIRREL1 KIRREL3 KISS1 KLC1 KLC3 KLHL1 KLHL14 KLHL17 KLHL20 KLHL24 KNCN KNDC1 KPNA1 KPNA5
KPTN L1CAM LAMA2 LAMP1 LAMP5 LDLRAP1 LGI3 LHFPL5 LIMK1 LIN7A LIN7B LIN7C LLGL1 LMTK3 LOXHD1 LPAR1 LPAR3 LRFN1 LRFN3 LRIT3 LRP1 LRP4 LRP6 LRP8 LRRC4
LRRC4B LRRC7 LRRK2 LRRTM1 LSM1 LSM4 LYN LYNX1 LZTS1 LZTS3 MACO1 MAF1 MAG MAGEE1 MAGI2 MAGOHB MAK MAP1B MAP1S MAP2 MAP2K4 MAP3K12 MAP4 MAPK1 MAPK8IP1
MAPK8IP2 MAPK8IP3 MAPT MARK4 MAX MBP MCRS1 MERTK MFF MGARP MIB1 MICALL2 MINK1 MKKS MLPH MME MOB2 MPDZ MPL MPP1 MPST MT-ND1 MT-ND2 MT-ND5 MT3
MTMR2 MTOR MTPN MUL1 MYH10 MYH14 MYL7 MYO10 MYO15A MYO1C MYO1D MYO5A MYO7A MYOC MYRIP NAAA NAIP NANOGNB NAPA NAPEPLD NCAM2 NCDN NCF1 NCMAP NCOA1
NCS1 NDEL1 NDN NDRG2 NDUFS7 NECTIN1 NEFH NEFM NEK3 NETO1 NETO2 NEURL1 NEUROG1 NF1 NF2 NFASC NFIB NGB NGDN NGEF NGFR NHERF1 NLGN1 NLGN2 NLGN4X
NLGN4Y NLRP1 NMB NMU NOS1 NPBWR1 NPBWR2 NPFF NPTN NPY5R NQO1 NR1D1 NRCAM NRG1 NRGN NRN1L NRP1 NRSN1 NRSN2 NRTN NRXN1 NRXN2 NRXN3 NSF NSMF
NTNG2 NTRK1 NTRK2 NTS NTSR1 NUFIP1 NUMA1 OCRL OLFM1 OMP OPA1 OPHN1 OPN1LW OPN1MW2 OPN1SW OPN5 OPRD1 OPRK1 OPRL1 OPRM1 OR10H1 OR10H2 OR10H3 OR10H4 OR10H5
OR10J5 OR11H4 OR5T2 OR5T3 OR6T1 ORAI2 OSBP2 OTOF OTX2 OXT P2RX1 P2RX3 P2RX4 P2RX7 P2RY1 PACRG PACSIN1 PAFAH1B1 PAK1 PALLD PALM PALMD PAM PARD3 PARK7
PCARE PCDH15 PCDH8 PCDH9 PCDHB8 PCDHGB1 PCLO PCSK2 PDC PDE10A PDE11A PDE1A PDE1B PDE2A PDE6A PDE6B PDE6G PDE9A PDLIM5 PDPK1 PDYN PDZD11 PDZD7 PENK PFN1
PFN2 PHAX PHLPP2 PI4K2A PIAS3 PICALM PICK1 PIN1 PINK1 PIP5K1C PJA2 PJVK PKP4 PLCB4 PLD2 PLK2 PLK3 PLXDC1 PMM1 PMM2 PNOC POLG POLR2M POU4F1 PPARGC1A
PPEF2 PPFIA1 PPFIA2 PPFIA3 PPFIA4 PPP1CA PPP1CC PPP1R1B PPP1R9A PPP5C PPT1 PQBP1 PREX1 PRKAR2B PRKCG PRKCZ PRKN PROM1 PRPH2 PRSS12 PSD2 PSD3 PSEN1 PSEN2 PSPH
PTBP2 PTCH1 PTEN PTGDR2 PTGS1 PTGS2 PTK2B PTPN13 PTPRF PTPRK PTPRN PTPRN2 PTPRO PURA PVALB QDPR RAB11A RAB11B RAB13 RAB17 RAB21 RAB27A RAB39B RAB3A RAB3B
RAB3C RAB5A RAB7A RAB8A RABAC1 RAC1 RAC3 RACK1 RANGAP1 RAP1A RAP1GAP RAP1GAP2 RAPGEF2 RARA RASGRF1 RASGRP2 RBFOX3 RBM3 RBM8A RCVRN RDH11 RDH12 RDX REEP6 RELN
RET RGS10 RGS12 RGS14 RGS17 RGS19 RGS2 RGS20 RGS8 RGS9 RGS9BP RHO RIC3 RIMS1 RIMS2 RIMS3 RIMS4 RIN1 RIPOR2 RIT2 RNF40 RNF6 ROBO1 ROBO2 ROBO3
ROM1 RP1 RP1L1 RPGR RPH3A RPL28 RPLP0 RPS6 RPS6KB1 RPTOR RRM1 RTN4 RTN4R RUFY3 RUSC1 S100A1 S100A4 S100A5 S100B SACS SAG SAMD4A SARM1 SCAMP5 SCGN
SCN11A SCN1B SCN2A SCN8A SCRG1 SCRIB SEMA3A SEMA4C SEMA6A SEPTIN11 SEPTIN5 SEPTIN6 SERPINF1 SETX SEZ6 SEZ6L SGCE SH2D5 SH3KBP1 SHANK1 SHANK2 SHANK3 SHARPIN SHISA9 SHPK
SHTN1 SIAH2 SIGMAR1 SIPA1L1 SIRT2 SKOR1 SLC12A5 SLC17A5 SLC17A6 SLC17A7 SLC17A8 SLC18A1 SLC18A2 SLC18A3 SLC1A2 SLC1A3 SLC1A4 SLC22A2 SLC25A27 SLC2A8 SLC30A3 SLC31A1 SLC32A1 SLC38A2 SLC38A7
SLC40A1 SLC4A10 SLC4A7 SLC4A8 SLC5A7 SLC6A1 SLC6A11 SLC6A12 SLC6A13 SLC6A17 SLC6A2 SLC6A3 SLC6A4 SLC6A9 SLC8A1 SLC8A2 SLC8A3 SLC9A6 SMARCA2 SMARCA4 SMARCB1 SMARCC1 SMARCC2 SMARCD1 SMARCD3
SMARCE1 SMN1 SMN2 SMURF1 SNAP23 SNAP25 SNAP29 SNAP47 SNAPIN SNCA SNCAIP SNCG SNPH SNX14 SOD1 SORCS3 SORT1 SOS1 SPAST SPG11 SPG7 SPOCK1 SPTA1 SPTBN1 SPTBN2
SPTBN4 SPTBN5 SRC SRCIN1 SRD5A1 SRGAP2 SRI SRR SRSF10 SS18L1 SST SSTR1 SSTR2 SSTR3 SSTR4 SSTR5 STAR STAT1 STAU1 STMN1 STMN2 STMN3 STMN4 STON2 STRC
STRN STRN3 STRN4 STX11 STX19 STX1A STX1B STX2 STX3 STX4 STX6 STXBP1 STXBP5 SUMO1 SV2A SV2B SV2C SVOP SYN1 SYN3 SYNDIG1 SYNGAP1 SYNGR1 SYNGR2 SYNGR3
SYNGR4 SYNJ1 SYNJ2 SYNM SYNPO SYNPR SYP SYPL1 SYPL2 SYT1 SYT10 SYT11 SYT12 SYT13 SYT15 SYT17 SYT2 SYT3 SYT4 SYT5 SYT6 SYT7 SYT8 SYT9 SYTL1
SYTL3 SYTL4 SYTL5 TAC1 TACR3 TANC1 TAOK2 TBC1D24 TBX21 TENM1 TENM2 TENM3 TENM4 TGFB1 TGFB2 TGFB3 TH THY1 TIAM1 TIAM2 TIMP2 TMC1 TMC2 TMEM100 TMEM163
TMEM185A TMEM230 TMOD2 TMPRSS3 TMPRSS5 TNFRSF1B TNFRSF21 TOP1 TOR1A TP63 TPGS1 TPH1 TPH2 TPRG1L TPRN TPX2 TRAPPC4 TRIM3 TRIM9 TRPA1 TRPC5 TRPM2 TRPM4 TRPM5 TRPV1
TRPV2 TRPV4 TSC1 TSGA10 TSHZ3 TSPEAR TSPOAP1 TTLL7 TUBB3 TUBB4A TULP1 TWF2 TXN2 UBB UBXN1 UCHL1 UCN UCN3 UFL1 UHMK1 UNC13A UNC13B UNC13C UNC5A UNC5C
URI1 USH1C USH1G USH2A USP9X UTRN VAMP1 VAMP2 VAMP3 VAMP7 VDAC1 VDAC2 VIM VPS16 VPS35 VTI1A VTI1B WDR19 WDR7 WDR81 WFS1 WHRN WLS WNT3A WNT7A
WRN YKT6 YWHAE ZDHHC17 ZDHHC5 ZFYVE27 ZMYND8 ZNF385A ZNRF1 ZNRF2 ZPR1 ZWINT

Set: Neuron part
